abdominal 7 ventral monoscolopidial chordotonal organ vch1
Drosophila melanogaster, FlyBase phenotype annotations (phenotypic class, or the anatomical structure affected)

Any abdominal ventral monoscolopidial chordotonal organ vch1 (FBbt:00002904) that is part of some abdominal segment 7 (FBbt:00000028).

Identifier: FBbt:00002911
Parent terms: is a abdominal ventral monoscolopidial chordotonal organ vch1; part of larval abdominal segment 7

Genes whose perturbation gives this phenotype (7):
- drk (downstream of receptor kinase): drk<unspecified> PMID:9056779
- Egfr (Epidermal growth factor receptor): Egfr<f6> PMID:9056779
- pnt (pointed): pnt<07825Δ78> PMID:9056779
- Ras85D (Ras oncogene at 85D): Ras85D<e2F> PMID:9056779
- rho (rhomboid): rho<6> PMID:8608867; rho<6> PMID:9056779; rho<hs.PSt> PMID:9056779
- Sos (Son of sevenless): Sos<unspecified> PMID:9056779
- spi (spitz): spi<unspecified> PMID:9056779
